Organism: Rattus norvegicus
Source: Rat Genome Database disease ontology annotations
Evidence codes: ISO sequence orthology

Genes annotated directly (1):
- Mars1 (methionyl-tRNA synthetase 1): ISO from OMIM; ISO from ClinVar PMID:25741868

Disease: nonphotosensitive trichothiodystrophy 9
A nonphotosensitive trichothiodystrophy that is characterized by brittle hair and nails and scaly skin, accompanied by failure to thrive, microcephaly, and neuromotor developmental delay that has material basis in homozygous mutation in the MARS1 gene on chromosome 12q13.
Identifier: DOID:0061024
Synonyms: TTD9
Parent terms: is a autosomal recessive disease; is a nonphotosensitive trichothiodystrophy
